microRNA set: MT1A
Species: Homo sapiens
Database: miEAA, miRTarBase mature

microRNAs (41):
- hsa-miR-3977
- hsa-miR-6852-5p
- hsa-miR-668-3p
- hsa-miR-6742-3p
- hsa-miR-143-5p
- hsa-miR-4782-5p
- hsa-miR-5706
- hsa-miR-4691-5p
- hsa-miR-542-3p
- hsa-miR-516a-3p
- hsa-miR-7515
- hsa-miR-7162-5p
- hsa-miR-2113
- hsa-miR-6783-3p
- hsa-miR-6861-5p
- hsa-miR-7159-3p
- hsa-miR-555
- hsa-miR-1238-3p
- hsa-miR-130b-5p
- hsa-miR-6128
- hsa-miR-4639-3p
- hsa-miR-2115-5p
- hsa-miR-516b-5p
- hsa-miR-3665
- hsa-miR-1299
- hsa-miR-670-3p
- hsa-miR-3944-5p
- hsa-miR-370-5p
- hsa-miR-939-3p
- hsa-miR-657
- hsa-miR-516b-3p
- hsa-miR-1343-3p
- hsa-miR-4482-3p
- hsa-miR-6792-3p
- hsa-miR-3154
- hsa-miR-875-3p
- hsa-miR-6794-3p
- hsa-miR-6777-3p
- hsa-miR-744-3p
- hsa-miR-6749-3p
- hsa-miR-6757-5p
